Organism: Danio rerio
Source: FishEnrichr library GO Biological Process GeneRIF Predicted zscore
Set type: genes predicted for the term from their co-expression with genes already linked to it

Genes (74):
ahr2 aldh1l1 ar atp1a1a.5 casp9 cavin1b cd2ap cdo1 cldn15lb clrn1 dio1 dio2 dusp6 elovl2 enpp1 erbb3b esr2a esr2b etv7 f10 fgf20b fgfrl1a foxo1a gadd45aa gars1
gba1 grna hnf1ba hsd17b4 iars1 igf1 igf2b il6st irf3 leg1.1 leg1.2 lhcgr lyn m6pr marchf8 mboat4 mical2a myo1cb nfe2l2b nme2b.1 ocrl optn osr2 pdlim5a pgk1
pkz ponzr1 popdc2 ptpn6 rbp4 rgs2 rnf207b rnf213a shbg slc12a3 slc16a7 slc4a2a slc9a3.2 socs1a sod1 spi1b sting1 tfa tfr2 tm4sf4 tm4sf5 tmem234 tnfrsf1a wnt2bb

Gene list: type I interferon signaling pathway (GO:0060337)
